# mmu-miR-106b-3p

Organism: Mus musculus
Source: DIANA-TarBase v9

Targets supported by HITS-CLIP (329):
Abi1 Acsl3 Adam9 Agap1 Agfg1 Ago2 Ahctf1 Ahsa2 Akap11 Alpk3 Ankrd13c Ankrd52 Ap1b1 Arid4a Arih1 Armc1 Ash2l Atf7ip Atg16l1 Atp13a3 Atp6v1b2 Atp6v1c1 Azin1 B3galnt2 Baz1b
Baz2a Baz2b Bcar1 Bcl11b Bmpr2 Braf Brox Btbd10 Calm1 Ccnd2 Cd83 Cdc27 Cdc42bpa Cdh11 Cdip1 Cdk19 Cdon Cds2 Celf1 Cenpl Cep104 Cep192 Cep350 Cmas Cnot4
Cnot6l Cntrl Copb2 Copg2 Coq9 Cotl1 Cpne1 Crebbp Crebrf Crem Csnk1a1 Csrp2 Ctsb Ctsz Cul3 Cyfip2 Cyp51 Ddb1 Dennd6a Dip2c Dock11 Dot1l Dpp9 Dpysl2 Dst
Dync1h1 Dyrk2 E4f1 Eed Eef2 Eif4g1 Ell2 Elovl5 Esyt1 Ets1 Faf2 Fam222b Fam76b Fbln2 Fbxo11 Fgd6 Fhl1 Flna Flnc Fmnl1 Fn1 Fndc3a Fosl2 Foxk2 Galm
Gdi1 Gigyf2 Glod4 Gnl3l Gpam Gpc1 Hcfc1 Heatr5a Helz Hivep2 Hivep3 Hnrnpk Hp1bp3 Hsp90ab1 Igsf3 Ikzf1 Il4ra Inppl1 Ints7 Ip6k2 Itfg1 Itgb1 Itgb5 Itprid2 Jcad
Kbtbd2 Kdm2a Kdm5a Klf6 Klhdc10 Kmt2a Kmt2b Kmt2c Kpna4 Kras Krit1 Lamc1 Laptm4a Lin54 Lrp6 Luzp1 Macf1 Man2a1 Map3k1 Mbd6 Mbnl1 Med13 Med13l Med21 Met
Mfap5 Mif4gd Mon2 Mosmo Mospd1 Mpdz Mpi Mrpl1 Msi2 Mta2 Mtch2 Mtdh Mtf2 Mtmr3 Nars1 Nectin3 Nmd3 Npat Nt5c1a Nup205 Nxt1 Oaz2 Orc2 Otulinl Oxct1
Pafah1b1 Pcbp2 Pcm1 Pde4d Pdia4 Pdpr Peak1 Pecam1 Pfkp Pigc Pik3ca Pip4k2a Plcg2 Plec Plod2 Plxnd1 Poc1b Polr3k Ppp3cb Ppp6c Ppp6r3 Pprc1 Prkar2a Prmt6 Prps1l3
Prrc2c Psme4 Ptafr Ptbp1 Ptch1 Ptchd1 Ptgs2 Ptp4a2 Puf60 Pum1 R3hdm1 Rab24 Ranbp2 Ranbp9 Rasa1 Rbm4 Rdh11 Reck Rhobtb1 Ripk1 Rmi2 Rnf167 Rnf213 Rock1 Rpgrip1l
Rpn2 Rraga Rsbn1 Sar1a Sar1b Scarb2 Sec14l1 Sec61bl Sel1l Selenof Selenop Selplg Sema7a Serf2 Sesn1 Setd5 Skil Slc17a6 Slc25a4 Slc25a51 Slc3a2 Slf2 Smg7 Smox Smu1
Snd1 Snrk Snx18 Socs2 Son Sp3 Spag9 Spire1 Spry1 Sptan1 Srrt St3gal5 Stk26 Stt3b Supt16 Syde1 Synj1 Taf4 Tardbp Tbc1d1 Tbpl1 Tcf20 Tet2 Tfrc Thbs1
Thoc2 Thra Tln1 Tln2 Tmem39a Tmx4 Tnrc6b Tnrc6c Top1 Trappc1 Trim56 Trip12 Trrap Ttn Tubb5 Tubb6 Tubd1 Txndc9 Uba3 Ubl3 Ubqln1 Ubr4 Ubr5 Ubxn4 Ufl1
Upf1 Usf2 Usf3 Usp34 Usp47 Uty Vangl1 Vps13c Wac Wdr1 Wnk1 Xiap Yipf5 Zbtb11 Zbtb6 Zfand5 Zfhx4 Zfp12 Zfp236 Zfp281 Zfp472 Zfp516 Zfp518a Zfp568 Zfp770
Zfp827 Zfp871 Zmiz1 Zzef1

Targets supported by qCLASH (6):
- Ctdsp1 (CTD small phosphatase 1)
- Med31 (mediator complex subunit 31)
- Rac1 (Rac family small GTPase 1)
- Rpl14 (ribosomal protein L14)
- Tgds (TDP-glucose 4,6-dehydratase)
- Tspan13 (tetraspanin 13)
